microRNA set: ANGPTL2
Species: Homo sapiens
Database: miEAA, miRTarBase mature

microRNAs (15):
hsa-miR-211-5p, hsa-miR-548d-3p, hsa-miR-190a-3p, hsa-miR-548ac, hsa-miR-24-1-5p, hsa-miR-6083, hsa-miR-4287, hsa-miR-548as-3p, hsa-miR-6832-3p, hsa-miR-548z, hsa-miR-548h-3p, hsa-miR-4789-5p, hsa-miR-548bb-3p, hsa-miR-204-5p, hsa-miR-4685-3p
